Relations of Homo sapiens AFG3L1P in MSigDB transcription factor motif sets, through Pathway Commons

AFG3L1P has its expression controlled by NRF1; ZBTB14.